HULC complex
Xenopus tropicalis, Gene Ontology annotations

A ubiquitin ligase complex that contains two RING finger proteins, which have ubiquitin ligase activity, in addition to a protein with ubiquitin-conjugating enzyme activity; catalyzes the ubiquitination of histone H2B at lysine 119 (or the equivalent residue). In Schizosaccharomyces the subunits are Rhp6, Shf1, Brl2/Rfp1 and Brl1/Rfp2.

Identifier: GO:0033503
Parent terms: is a ubiquitin ligase complex; is a ubiquitin conjugating enzyme complex; part of chromatin
Aspect: cellular component
Evidence codes: IBA biological aspect of ancestor

Genes annotated directly: part of, IBA (5):
rnf20, rnf40, ube2a, ube2b, ube2u
